Autosomal dominant Robinow syndrome ORPHA:3107
Homo sapiens, Enrichr library Orphanet Augmented 2021

Set type: genes associated with a disease
Resource: http://www.orphadata.org/

Genes (104):
ZNF629, FJX1, NLGN2, ARHGEF17, EIF4G1, MEGF8, FBXL19, CUEDC1, TEAD3, AP3D1, PLXNB2, ZNF768, SIX5, ZNF358, SNX33, ABL1, ZNF579, SERPINH1, KIF7, KHSRP, PACSIN3, DMPK, FAM234A, FZD7, CBARP,
ARHGAP39, SHB, GNA11, PLCB3, FASN, GIPC1, CDH24, SH3PXD2B, CHPF, WNT5A, CD276, WIZ, PTMS, LZTS2, GLIS2, NACC1, SLC4A2, DVL3, CDK16, ZC3H7B, SH3GL1, ZNF205, ATN1, FZD2, BCAR1,
GPC1, PIK3R2, TEAD2, NR2F6, NIBAN2, BMP1, DAG1, AKT1S1, NFE2L1, HDLBP, LLGL1, DVL1, AGRN, MXRA8, LRFN4, PLXNA1, PCGF2, COL6A1, RHBDF1, FSCN1, ANKRD52, SCARF2, MTA1, FGD1, TBC1D16,
MEX3D, AGAP3, LAMB2, SCRIB, B4GALT2, TMEM184B, FKBP10, CEP170B, CNOT12, MTSS2, GALNT2, MAST2, INPPL1, CASKIN2, SPINDOC, SCAF1, LMNB2, MLLT1, COL7A1, CDR2L, CARM1, KLC2, MARVELD1, SYDE1, CSNK1E,
NAT14, GPR153, NT5DC2, GPSM1
